Disease: myopathy, centronuclear, 6, with fiber-type disproportion
Species: Homo sapiens
Database: GenCC gene-disease validity submissions
Identifier: MONDO:0054695

Genes (1):
- MAP3K20 (mitogen-activated protein kinase kinase kinase 20): moderate (autosomal recessive, Ambry Genetics); strong (autosomal recessive, ClinGen) PMID:26755636 PMID:27816943; strong (autosomal recessive, PanelApp Australia) PMID:26755636 PMID:27816943; moderate (autosomal recessive, G2P) PMID:27816943
